# N-acetyl-anhydromuramoyl-L-alanine amidase activity

Organism: Escherichia coli K-12
Source: Gene Ontology annotations
Aspect: molecular function
Evidence codes: IDA direct assay

Catalysis of the reaction: GlcNAc-1,6-anhMurNAc-L-Ala-gamma-D-Glu-DAP-D-Ala + H2O glcNAc-1,6-anhMurNAc + L-Ala-gamma-D-Glu-DAP-D-Ala.

Genes annotated directly (2):
- amiD (N-acetylmuramoyl-L-alanine amidase D): enables, IDA PMID:17526703
- ampD (1,6-anhydro-N-acetylmuramoyl-L-alanine amidase): enables, IDA PMID:19309146

Identifier: GO:0009392
Parent terms: is a hydrolase activity, acting on carbon-nitrogen (but not peptide) bonds
